Organism: Homo sapiens
Source: Rat Genome Database disease ontology annotations
Evidence codes: EXP inferred from experiment; IAGP association of genotype and phenotype; ISO sequence orthology

Genes annotated directly (4):
- GATM (glycine amidinotransferase): IAGP from ClinVar PMID:25741868
- FBN1 (fibrillin 1): ISO PMID:11159866
- ALPL (alkaline phosphatase, biomineralization associated): IAGP from ClinVar PMID:25741868
- MEPE (matrix extracellular phosphoglycoprotein): EXP from CTD PMID:11414762

Further genes annotated to more specific terms (1):
FAM20C

Disease: osteomalacia
A bone remodeling disease that has material basis in a vitamin D deficiency which results in softening located in bone.
Identifier: DOID:10573
Synonyms: adult rickets
Parent terms: is a bone remodeling disease; is a rickets
Child terms with annotated genes: Raine Syndrome (1)
